semicircular canal formation
Gallus gallus, Gene Ontology annotations

The developmental process pertaining to the initial formation of the semicircular canal from the otic vesicle. This process begins with the regionalization of the vesicle that specifies the area where the vesicles will form and continues through the process of fusion which forms the initial tubes.

Identifier: GO:0060876
Parent terms: is a tube formation; part of semicircular canal morphogenesis
Aspect: biological process
Evidence codes: IEA electronic annotation

Genes annotated directly (1):
- HOXA1 (homeobox A1): involved in, IEA
